Set: positive regulation of neurogenesis (GO:0050769)
Species: Drosophila melanogaster
Database: FlyEnrichr library GO Biological Process 2018
Set type: genes annotated to a Gene Ontology biological process

Genes (19):
- ari-1 (ariadne 1)
- aPKC (atypical protein kinase C)
- bun (bunched)
- Dap160 (Dynamin associated protein 160)
- Fmr1 (Fragile X messenger ribonucleoprotein 1)
- Myc (Myc)
- da (daughterless)
- dpn (deadpan)
- N (Notch)
- mnb (minibrain)
- spi (spitz)
- E(spl)mbeta-HLH (Enhancer of split mbeta, helix-loop-helix)
- E(spl)m3-HLH (Enhancer of split m3, helix-loop-helix)
- nerfin-1 (nervous fingers 1)
- pros (prospero)
- klu (klumpfuss)
- pnt (pointed)
- zld (zelda)
- E(spl)mgamma-HLH (Enhancer of split mgamma, helix-loop-helix)
